Transcription factor: BCL6 (BCL6 transcription repressor) (part 3 of 4)
Species: Homo sapiens
Database: TFLink, small- and large-scale evidence

Targets, continued:
MRTFA, MRTFB, MRTO4, MS4A1, MS4A14, MS4A4A, MS4A6A, MS4A7, MSANTD1, MSANTD2, MSANTD3, MSANTD4, MSC, MSH2, MSH3, MSH5, MSH6, MSI2, MSL1, MSL2, MSL3, MSMB, MSMO1, MSMP, MSR1,
MSRA, MSRB1, MSRB2, MST1, MST1R, MSTO1, MSX1, MT-ATP6, MT-ATP8, MT-CO1, MT-CO2, MT-CO3, MT-CYB, MT-ND1, MT-ND2, MT-ND3, MT-ND4, MT-ND4L, MT-ND5, MT-ND6, MT1A, MT1F, MT1G, MT1X, MT2A,
MTA1, MTA2, MTA3, MTAP, MTARC1, MTARC2, MTBP, MTCH1, MTCH2, MTCL1, MTCL2, MTDH, MTERF1, MTERF2, MTERF3, MTERF4, MTF1, MTF2, MTFMT, MTFP1, MTFR1, MTFR1L, MTFR2, MTG1, MTG2,
MTHFD1, MTHFD1L, MTHFD2, MTHFD2L, MTHFR, MTHFS, MTHFSD, MTIF2, MTIF3, MTLN, MTM1, MTMR1, MTMR10, MTMR12, MTMR14, MTMR2, MTMR3, MTMR4, MTMR8, MTMR9, MTNAP1, MTO1, MTOR, MTPAP, MTPN,
MTR, MTRES1, MTREX, MTRF1, MTRF1L, MTRFR, MTRR, MTSS1, MTSS2, MTTP, MTURN, MTUS1, MTUS2, MTX1, MTX2, MTX3, MUC1, MUC19, MUC20, MUC5AC, MUCL1, MUL1, MUS81, MUTYH, MVB12A,
MVB12B, MVD, MVK, MVP, MX1, MX2, MXD1, MXD3, MXD4, MXI1, MXRA7, MYADM, MYADML2, MYB, MYBBP1A, MYBL1, MYBL2, MYBPC1, MYBPC2, MYBPHL, MYC, MYCBP, MYCBP2, MYCBPAP, MYCL,
MYCN, MYD88, MYDGF, MYEF2, MYEOV, MYG1, MYH10, MYH7B, MYH9, MYL11, MYL12A, MYL12B, MYL3, MYL4, MYL5, MYL6, MYL6B, MYLIP, MYLK, MYLK3, MYNN, MYO10, MYO15A, MYO15B, MYO16,
MYO18A, MYO18B, MYO19, MYO1B, MYO1C, MYO1D, MYO1E, MYO1F, MYO1G, MYO3B, MYO5A, MYO5B, MYO5C, MYO6, MYO7A, MYO7B, MYO9A, MYO9B, MYOC, MYOF, MYOM1, MYOM2, MYOM3, MYORG, MYPOP,
MYRFL, MYSM1, MZB1, MZF1, MZT1, MZT2A, MZT2B, N4BP1, N4BP2, N4BP2L1, N4BP2L2, N4BP3, NAA10, NAA15, NAA16, NAA20, NAA25, NAA30, NAA35, NAA38, NAA40, NAA50, NAA60, NAA80, NAAA,
NAALAD2, NAALADL1, NAALADL2, NAB1, NAB2, NABP1, NABP2, NACA, NACAD, NACC1, NACC2, NADK, NADK2, NADSYN1, NAE1, NAF1, NAGA, NAGK, NAGLU, NAGPA, NAIF1, NALF2, NAMPT, NANOGP8, NANOS1,
NANOS3, NANP, NANS, NAP1L1, NAP1L3, NAP1L4, NAP1L5, NAPA, NAPB, NAPEPLD, NAPG, NAPRT, NARF, NARS1, NARS2, NASP, NAT1, NAT10, NAT14, NAT16, NAT8, NAT9, NATD1, NAXD, NAXE,
NBAS, NBDY, NBEA, NBEAL1, NBEAL2, NBL1, NBN, NBPF1, NBPF11, NBPF12, NBPF14, NBPF19, NBPF26, NBPF3, NBR1, NCALD, NCAM2, NCAPD2, NCAPD3, NCAPG, NCAPG2, NCAPH, NCAPH2, NCBP1, NCBP2,
NCBP2AS2, NCBP2L, NCBP3, NCDN, NCEH1, NCF2, NCF4, NCK1, NCK2, NCKAP1, NCKAP1L, NCKAP5L, NCKIPSD, NCLN, NCMAP, NCOA1, NCOA2, NCOA3, NCOA4, NCOA5, NCOA6, NCOA7, NCOR1, NCOR2, NCR2,
NCR3LG1, NCS1, NCSTN, NDC1, NDC80, NDE1, NDEL1, NDFIP1, NDFIP2, NDOR1, NDRG1, NDRG2, NDRG3, NDST1, NDST2, NDST3, NDUFA1, NDUFA10, NDUFA11, NDUFA12, NDUFA13, NDUFA2, NDUFA3, NDUFA5, NDUFA6,
NDUFA7, NDUFA8, NDUFA9, NDUFAB1, NDUFAF1, NDUFAF2, NDUFAF3, NDUFAF4, NDUFAF5, NDUFAF6, NDUFAF7, NDUFAF8, NDUFB1, NDUFB10, NDUFB11, NDUFB2, NDUFB3, NDUFB4, NDUFB5, NDUFB6, NDUFB7, NDUFB8, NDUFB9, NDUFC1, NDUFC2,
NDUFC2-KCTD14, NDUFS1, NDUFS2, NDUFS3, NDUFS4, NDUFS5, NDUFS6, NDUFS7, NDUFS8, NDUFV1, NDUFV2, NDUFV3, NEBL, NECAB3, NECAP1, NECAP2, NECTIN1, NECTIN2, NECTIN3, NEDD1, NEDD4, NEDD4L, NEDD8, NEDD8-MDP1, NEDD9,
NEGR1, NEIL1, NEIL2, NEIL3, NEK1, NEK10, NEK11, NEK2, NEK3, NEK4, NEK5, NEK6, NEK7, NEK8, NEK9, NELFA, NELFB, NELFCD, NELFE, NELL2, NEMF, NEMP1, NEMP2, NENF, NEO1,
NES, NET1, NETO2, NEU1, NEU3, NEU4, NEURL1, NEURL2, NEURL3, NEURL4, NEUROD4, NEUROG2, NEUROG3, NEXN, NF1, NF2, NFAM1, NFASC, NFAT5, NFATC1, NFATC2IP, NFATC3, NFATC4, NFE2, NFE2L1,
NFE2L2, NFE2L3, NFIA, NFIB, NFIC, NFIL3, NFIX, NFKB1, NFKB2, NFKBIA, NFKBIB, NFKBID, NFKBIE, NFKBIL1, NFKBIZ, NFRKB, NFS1, NFU1, NFX1, NFXL1, NFYA, NFYB, NFYC, NGDN, NGEF,
NGFR, NGLY1, NGRN, NHEJ1, NHERF1, NHERF2, NHLRC1, NHLRC2, NHLRC3, NHLRC4, NHP2, NHSL1, NHSL3, NIBAN1, NIBAN2, NIBAN3, NICN1, NICOL1, NID1, NID2, NIF3L1, NIFK, NIM1K, NIN, NINJ1,
NINJ2, NINL, NIP7, NIPA1, NIPA2, NIPAL1, NIPAL2, NIPAL3, NIPBL, NIPSNAP2, NIPSNAP3A, NIPSNAP3B, NISCH, NIT1, NIT2, NKAIN1, NKAIN2, NKAIN4, NKAP, NKAPD1, NKD1, NKIRAS1, NKIRAS2, NKRF, NKTR,
NKX2-1, NKX2-2, NKX3-1, NKX3-2, NKX6-1, NKX6-3, NLE1, NLGN2, NLGN4X, NLK, NLN, NLRC3, NLRC4, NLRC5, NLRP1, NLRP11, NLRP14, NLRP3, NLRP4, NLRP8, NLRX1, NMB, NMBR, NMD3, NME1,
NME2, NME3, NME6, NME7, NME9, NMI, NMNAT1, NMNAT3, NMRAL1, NMRK1, NMT1, NMT2, NMUR1, NNMT, NNT, NOA1, NOAZFP, NOB1, NOC2L, NOC3L, NOC4L, NOCT, NOD1, NODAL, NOG,
NOL10, NOL11, NOL12, NOL3, NOL4L, NOL6, NOL7, NOL8, NOL9, NOLC1, NOM1, NOMO2, NOMO3, NOP10, NOP14, NOP16, NOP2, NOP53, NOP56, NOP58, NOP9, NOPCHAP1, NOS1AP, NOS3, NOSIP,
NOSTRIN, NOTCH1, NOTCH2, NOTCH2NLA, NOTCH4, NOTUM, NOX3, NOX5, NOXA1, NOXO1, NPAS1, NPAS2, NPAT, NPB, NPBWR2, NPC1, NPC1L1, NPC2, NPDC1, NPEPL1, NPEPPS, NPFF, NPHP1, NPHP3, NPHP4,
NPHS1, NPIPB2, NPIPB7, NPL, NPLOC4, NPM1, NPM2, NPM3, NPPA, NPPB, NPPC, NPR1, NPRL2, NPRL3, NPTN, NPTX1, NPTX2, NPW, NPY, NPY1R, NQO2, NR0B2, NR1D1, NR1D2, NR1H2,
NR1H3, NR1I2, NR1I3, NR2C1, NR2C2, NR2C2AP, NR2F1, NR2F2, NR2F6, NR3C1, NR3C2, NR4A1, NR4A2, NR4A3, NR6A1, NRARP, NRAS, NRBF2, NRBP1, NRBP2, NRCAM, NRDC, NRDE2, NREP, NRF1,
NRG1, NRG2, NRG4, NRGN, NRIP1, NRIP2, NRIP3, NRL, NRM, NRN1, NRN1L, NRP1, NRP2, NRROS, NRSN2, NRTN, NRXN2, NSA2, NSD1, NSD2, NSD3, NSDHL, NSFL1C, NSG1, NSG2,
NSL1, NSMAF, NSMCE1, NSMCE2, NSMCE3, NSMCE4A, NSMF, NSRP1, NSUN2, NSUN3, NSUN4, NSUN5, NSUN6, NT5C, NT5C1A, NT5C2, NT5C3A, NT5C3B, NT5DC1, NT5DC2, NT5DC3, NT5DC4, NT5M, NTAN1, NTAQ1,
NTF3, NTHL1, NTM, NTMT1, NTN1, NTN3, NTN4, NTNG1, NTNG2, NTPCR, NTRK1, NTRK2, NTRK3, NTSR1, NUAK2, NUB1, NUBP1, NUBP2, NUBPL, NUCB1, NUCB2, NUCKS1, NUCLEOLIN, NUDC, NUDCD1,
NUDCD2, NUDCD3, NUDT1, NUDT11, NUDT13, NUDT14, NUDT15, NUDT16, NUDT16L1, NUDT17, NUDT18, NUDT19, NUDT2, NUDT21, NUDT22, NUDT3, NUDT4, NUDT4B, NUDT5, NUDT6, NUDT7, NUDT8, NUDT9, NUF2, NUFIP1,
NUFIP2, NUGGC, NUMA1, NUMB, NUMBL, NUP107, NUP133, NUP153, NUP155, NUP160, NUP188, NUP205, NUP210, NUP214, NUP37, NUP42, NUP43, NUP50, NUP54, NUP58, NUP62, NUP62CL, NUP85, NUP88, NUP93,
NUP98, NUPR1, NUS1, NUSAP1, NUTF2, NUTM1, NVL, NWD1, NXF1, NXN, NXPE3, NXPH3, NXPH4, NXT1, NXT2, NYAP1, NYNRIN, OAF, OARD1, OAS1, OAS2, OAS3, OAT, OAZ1, OAZ2,
OAZ3, OBI1, OBSCN-AS1, OBSL1, OCC1, OCEL1, OCIAD1, OCIAD2, OCLN, ODAD1, ODAD3, ODAD4, ODAPH, ODC1, ODF2, ODF2L, ODR4, OFD1, OGA, OGDH, OGDHL, OGFOD1, OGFOD2, OGFOD3, OGFR,
OGFRL1, OGG1, OGN, OGT, OIP5, OIT3, OLA1, OLFM1, OLFM2, OLFM3, OLFML2A, OLFML2B, OLFML3, OLR1, OMA1, OMG, ONECUT1, ONECUT2, ONECUT3, OOSP2, OPA1, OPA3, OPLAH, OPN3, OPN5,
OPRL1, OPRM1, OPTN, OR10W1, OR1Q1, OR2AG2, OR2T10, OR51D1, OR51G1, OR5A2, OR5M11, OR6J1, OR6P1, ORAI1, ORAI2, ORAI3, ORC1, ORC2, ORC3, ORC4, ORC5, ORC6, ORM1, ORM2, ORMDL1,
ORMDL2, ORMDL3, OS9, OSBP, OSBP2, OSBPL10, OSBPL11, OSBPL1A, OSBPL2, OSBPL3, OSBPL6, OSBPL7, OSBPL8, OSBPL9, OSCAR, OSCP1, OSER1, OSGEP, OSGEPL1, OSGIN1, OSGIN2, OSM, OSMR, OSR2, OST4,
OSTC, OSTF1, OSTM1, OTOA, OTOP2, OTUB1, OTUB2, OTUD1, OTUD3, OTUD4, OTUD5, OTUD6B, OTUD7A, OTUD7B, OTULIN, OTULINL, OTX1, OTX2, OVCA2, OVGP1, OVOL1, OVOL3, OXA1L, OXCT1, OXLD1,
OXNAD1, OXR1, OXSM, OXSR1, OXT, OXTR, P2RX1, P2RX4, P2RX5, P2RX6, P2RX7, P2RY10, P2RY11, P2RY12, P2RY14, P2RY2, P2RY6, P2RY8, P3H1, P3H3, P3H4, P4HA1, P4HA2, P4HB, P4HTM,
PA2G4, PAAF1, PAAT, PABIR1, PABIR2, PABIR3, PABPC1, PABPC1L, PABPC4, PABPN1, PACC1, PACRG, PACRGL, PACS1, PACS2, PACSIN1, PACSIN2, PACSIN3, PADI2, PAF1, PAFAH1B1, PAFAH1B2, PAFAH1B3, PAFAH2, PAG1,
PAGR1, PAH, PAICS, PAIP1, PAIP2, PAIP2B, PAK1, PAK1IP1, PAK2, PAK3, PAK4, PAK6, PALB2, PALD1, PALLD, PALM, PALM2AKAP2, PALM3, PALMD, PALS1, PALS2, PAM, PAM16, PAN2, PAN3,
PANK1, PANK2, PANK3, PANK4, PANO1, PANX1, PANX2, PAOX, PAPLN, PAPOLA, PAPOLG, PAPSS1, PAPSS2, PAQR3, PAQR4, PAQR5, PAQR7, PAQR8, PAQR9, PARD6A, PARD6B, PARD6G, PARG, PARK7, PARL,
PARM1, PARN, PARP1, PARP10, PARP11, PARP12, PARP14, PARP15, PARP16, PARP2, PARP3, PARP4, PARP6, PARP8, PARP9, PARPBP, PARS2, PARVB, PARVG, PASK, PATJ, PATL1, PATL2, PATZ1, PAWR,
PAX4, PAX5, PAX6, PAX8, PAX9, PAXBP1, PAXIP1, PAXX, PBDC1, PBK, PBLD, PBRM1, PBX1, PBX2, PBX3, PBX4, PBXIP1, PC, PCBD1, PCBD2, PCBP1, PCBP2, PCBP3, PCBP4, PCCA,
PCCB, PCDH1, PCDH10, PCDH12, PCDH9, PCDHB14, PCDHB2, PCDHB3, PCDHGA10, PCDHGA11, PCDHGA12, PCDHGA5, PCDHGA7, PCDHGB1, PCDHGB3, PCDHGB6, PCDHGB7, PCDHGC3, PCDHGC4, PCED1A, PCED1B, PCF11, PCGF1, PCGF2, PCGF5,
PCGF6, PCID2, PCIF1, PCK1, PCK2, PCLAF, PCLO, PCM1, PCMT1, PCMTD1, PCMTD2, PCNA, PCNP, PCNT, PCNX1, PCNX2, PCNX3, PCNX4, PCOLCE, PCOLCE2, PCP4, PCSK1, PCSK4, PCSK5, PCSK6,
PCSK7, PCSK9, PCTP, PCYOX1, PCYOX1L, PCYT1A, PCYT1B, PDAP1, PDCD1, PDCD10, PDCD11, PDCD2, PDCD2L, PDCD4, PDCD5, PDCD6, PDCD6IP, PDCD7, PDCL, PDCL2, PDCL3, PDE11A, PDE12, PDE1B, PDE2A,
PDE4A, PDE4B, PDE4C, PDE4D, PDE4DIP, PDE5A, PDE6B, PDE6D, PDE7A, PDE7B, PDE8A, PDE8B, PDE9A, PDF, PDGFA, PDGFB, PDGFC, PDGFD, PDGFRA, PDGFRB, PDGFRL, PDHA1, PDHB, PDHX, PDIA2,
PDIA3, PDIA4, PDIA5, PDIA6, PDIK1L, PDILT, PDK1, PDK2, PDK3, PDK4, PDLIM1, PDLIM2, PDLIM5, PDLIM7, PDP1, PDP2, PDPK1, PDPR, PDRG1, PDS5A, PDS5B, PDSS1, PDSS2, PDX1, PDXDC1,
PDXK, PDXP, PDZD11, PDZD2, PDZD7, PDZD8, PDZD9, PDZK1, PDZK1IP1, PDZRN3, PEA15, PEAK1, PEAK3, PEAR1, PEBP1, PEBP4, PECAM1, PECR, PEDS1, PEDS1-UBE2V1, PEF1, PEG10, PELI1, PELI2, PELI3,
PELO, PELP1, PEMT, PER1, PER2, PER3, PERP, PES1, PET100, PET117, PEX1, PEX10, PEX11A, PEX11B, PEX11G, PEX12, PEX13, PEX14, PEX16, PEX19, PEX2, PEX26, PEX3, PEX39, PEX5,
PEX5L, PEX6, PEX7, PFAS, PFDN1, PFDN2, PFDN4, PFDN5, PFDN6, PFKFB1, PFKFB2, PFKFB3, PFKFB4, PFKL, PFKM, PFKP, PFN1, PFN2, PFN3, PFN4, PGA5, PGAM1, PGAM2, PGAM5, PGAP1,
PGAP2, PGAP3, PGAP4, PGAP6, PGBD1, PGBD2, PGBD3, PGBD4, PGBD5, PGC, PGCKA1, PGD, PGF, PGGHG, PGGT1B, PGK1, PGLS, PGM1, PGM2, PGM2L1, PGM3, PGP, PGPEP1, PGRMC1, PGRMC2,
PGS1, PHACTR1, PHACTR2, PHACTR4, PHAF1, PHAX, PHB1, PHB2, PHC1, PHC2, PHC3, PHETA1, PHF1, PHF10, PHF11, PHF12, PHF13, PHF14, PHF19, PHF2, PHF20, PHF20L1, PHF21A, PHF21B, PHF23,
PHF3, PHF5A, PHF6, PHF7, PHF8, PHIP, PHKA2, PHKB, PHKG2, PHLDA1, PHLDA3, PHLDB1, PHLDB2, PHLDB3, PHLPP1, PHLPP2, PHOSPHO1, PHOSPHO2, PHPT1, PHRF1, PHTF1, PHTF2, PHYH, PHYHD1, PHYHIP,
PHYKPL, PI16, PI4K2A, PI4K2B, PI4KA, PI4KB, PIANP, PIAS1, PIAS2, PIAS3, PIAS4, PIBF1, PICALM, PICK1, PIDD1, PIERCE1, PIERCE2, PIEZO1, PIEZO2, PIF1, PIGA, PIGB, PIGBOS1, PIGC, PIGF,
PIGG, PIGH, PIGK, PIGL, PIGM, PIGN, PIGO, PIGP, PIGQ, PIGS, PIGT, PIGU, PIGV, PIGW, PIGX, PIGY, PIGZ, PIH1D1, PIH1D2, PIK3AP1, PIK3C2A, PIK3C2B, PIK3C3, PIK3CA, PIK3CB,
PIK3CD, PIK3CG, PIK3IP1, PIK3R1, PIK3R2, PIK3R3, PIK3R4, PIK3R5, PIKFYVE, PILRA, PILRB, PIM1, PIM2, PIM3, PIMREG, PIN1, PIN4, PINK1, PINLYP, PINX1, PIP4K2A, PIP4K2B, PIP4K2C, PIP4P1, PIP4P2,
PIP5K1A, PIP5K1B, PIP5K1C, PIP5KL1, PIPOX, PISD, PITHD1, PITPNA, PITPNB, PITPNC1, PITPNM1, PITPNM2, PITPNM3, PITRM1, PITX1, PITX2, PITX3, PIWIL2, PIWIL4, PJA1, PJA2, PJVK, PKD1, PKD1L1, PKD1L3,
PKD2, PKD2L2, PKDCC, PKHD1L1, PKIA, PKIB, PKIG, PKLR, PKM, PKMYT1, PKN1, PKN2, PKN3, PKNOX1, PKNOX2, PKP1, PKP2, PKP3, PKP4, PLA2G12A, PLA2G15, PLA2G1B, PLA2G2D, PLA2G4A, PLA2G4B,
PLA2G4C, PLA2G4D, PLA2G6, PLAA, PLAAT2, PLAAT4, PLAAT5, PLAC8, PLAC9, PLAG1, PLAGL1, PLAGL2, PLAT, PLAU, PLAUR, PLBD2, PLCB1, PLCB2, PLCB3, PLCD1, PLCD3, PLCG1, PLCG2, PLCH1, PLCH2,
PLCL1, PLCL2, PLCXD1, PLCXD2, PLD2, PLD3, PLD4, PLD6, PLEC, PLEK, PLEK2, PLEKHA1, PLEKHA2, PLEKHA3, PLEKHA4, PLEKHA6, PLEKHA7, PLEKHA8, PLEKHB1, PLEKHB2, PLEKHF1, PLEKHF2, PLEKHG1, PLEKHG2, PLEKHG3,
PLEKHG4, PLEKHG5, PLEKHG6, PLEKHG7, PLEKHH1, PLEKHH2, PLEKHH3, PLEKHJ1, PLEKHM1, PLEKHM2, PLEKHM3, PLEKHN1, PLEKHO1, PLEKHO2, PLG, PLGRKT, PLIN2, PLIN3, PLK1, PLK2, PLK3, PLK4, PLLP, PLOD1, PLOD2,
PLOD3, PLP2, PLPBP, PLPP1, PLPP5, PLPP6, PLPP7, PLPPR1, PLPPR2, PLRG1, PLS1, PLSCR1, PLSCR2, PLSCR3, PLSCR4, PLTP, PLXDC1, PLXNA2, PLXNA3, PLXNB1, PLXNB2, PLXNB3, PLXNC1, PLXND1, PM20D1,
PM20D2, PMAIP1, PMEL, PMEPA1, PMF1, PMFBP1, PML, PMM1, PMM2, PMPCA, PMPCB, PMS1, PMS2, PMVK, PNISR, PNKD, PNKP, PNLIPRP1, PNMA1, PNMA8B, PNMT, PNN, PNO1, PNOC, PNP,
PNPLA1, PNPLA2, PNPLA3, PNPLA4, PNPLA6, PNPLA7, PNPLA8, PNPO, PNPT1, PNRC1, PNRC2, POC1A, POC1B, POC1B-GALNT4, POC5, PODNL1, PODXL, PODXL2, POF1B, POFUT1, POFUT2, POFUT3, POFUT4, POGK, POGLUT1,
POGLUT2, POGLUT3, POGZ, POLA1, POLA2, POLB, POLD1, POLD2, POLD3, POLD4, POLDIP2, POLDIP3, POLE, POLE2, POLE3, POLE4, POLG, POLG2, POLH, POLI, POLK, POLL, POLM, POLN, POLQ,
POLR1A, POLR1B, POLR1C, POLR1D, POLR1E, POLR1F, POLR1G, POLR1H, POLR2A, POLR2B, POLR2C, POLR2D, POLR2E, POLR2F, POLR2G, POLR2H, POLR2I, POLR2J, POLR2J2, POLR2J3, POLR2K, POLR2L, POLR2M, POLR3A, POLR3B,
POLR3C, POLR3D, POLR3E, POLR3F, POLR3G, POLR3GL, POLR3H, POLR3K, POLRMT, POM121, POM121C, POM121L2, POMGNT1, POMGNT2, POMK, POMP, POMT1, POMT2, POMZP3, PON1, PON2, POP1, POP4, POP5, POP7,
POPDC1, POR, PORCN, POT1, POU2AF1, POU2AF3, POU2F1, POU2F2, POU2F3, POU3F1, POU3F2, POU3F3, POU4F1, POU6F1, POU6F2, PPA1, PPA2, PPAN, PPARA, PPARD, PPARGC1A, PPARGC1B, PPAT, PPCDC, PPCS,
PPDPF, PPEF1, PPEF2, PPFIA1, PPFIA3, PPFIA4, PPFIBP1, PPFIBP2, PPHLN1, PPIA, PPIB, PPIC, PPID, PPIE, PPIF, PPIG, PPIH, PPIL1, PPIL2, PPIL3, PPIL4, PPIL6, PPIP5K2, PPL, PPM1A,
PPM1B, PPM1D, PPM1E, PPM1F, PPM1G, PPM1H, PPM1J, PPM1K, PPM1L, PPM1M, PPM1N, PPME1, PPOX, PPP1CA, PPP1CB, PPP1CC, PPP1R10, PPP1R11, PPP1R12A, PPP1R12B, PPP1R12C, PPP1R13B, PPP1R13L, PPP1R14B, PPP1R14D,
PPP1R15A, PPP1R15B, PPP1R16A, PPP1R16B, PPP1R18, PPP1R1C, PPP1R2, PPP1R21, PPP1R26, PPP1R27, PPP1R2C, PPP1R35, PPP1R37, PPP1R3B, PPP1R3C, PPP1R3D, PPP1R3E, PPP1R3F, PPP1R3G, PPP1R7, PPP1R8, PPP1R9A, PPP1R9B, PPP2CA, PPP2CB,
PPP2R1A, PPP2R1B, PPP2R2A, PPP2R2D, PPP2R3B, PPP2R3C, PPP2R5A, PPP2R5B, PPP2R5C, PPP2R5D, PPP2R5E, PPP3CA, PPP3CB, PPP3CC, PPP3R1, PPP4C, PPP4R1, PPP4R2, PPP4R3A, PPP4R3B, PPP5C, PPP5D1P, PPP6C, PPP6R1, PPP6R2,
PPP6R3, PPRC1, PPT1, PPT2, PPTC7, PPWD1, PPY, PQBP1, PRAC2, PRADC1, PRAF2, PRAG1, PRAME, PRC1, PRCC, PRCD, PRCP, PRDM1, PRDM10, PRDM11, PRDM15, PRDM2, PRDM4, PRDM5, PRDM6,
PRDM8, PRDX1, PRDX2, PRDX3, PRDX4, PRDX5, PRDX6, PREB, PRELID1, PRELID2, PRELID3A, PRELID3B, PRELP, PREP, PREPL, PREX1, PRH1, PRICKLE1, PRICKLE2, PRICKLE3, PRICKLE4, PRIM1, PRIM2, PRIMPOL, PRKAA1,
PRKAB1, PRKAB2, PRKACA, PRKACB, PRKAG1, PRKAG2, PRKAR1A, PRKAR1B, PRKAR2A, PRKAR2B, PRKCA, PRKCB, PRKCD, PRKCE, PRKCH, PRKCI, PRKCQ, PRKCSH, PRKCZ, PRKD1, PRKD2, PRKD3, PRKDC, PRKN, PRKRA,
PRKRIP1, PRKX, PRLHR, PRLR, PRM3, PRMT1, PRMT2, PRMT2IP, PRMT3, PRMT5, PRMT6, PRMT7, PRMT9, PRND, PRNP, PRNT, PROC, PROCA1, PRODH2, PROK1, PROKR1, PROM1, PRORP, PROS1, PROSER1,
PROSER2, PROSER3, PROX1, PRP4K, PRPF18, PRPF19, PRPF3, PRPF31, PRPF38A, PRPF38B, PRPF39, PRPF4, PRPF40A, PRPF40B, PRPF6, PRPS1, PRPS2, PRPSAP1, PRPSAP2, PRR11, PRR12, PRR13, PRR14, PRR14L, PRR15,
PRR15L, PRR18, PRR19, PRR25, PRR29, PRR3, PRR33, PRR34, PRR4, PRR5, PRR5-ARHGAP8, PRR7, PRRC1, PRRC2A, PRRC2B, PRRC2C, PRRG2, PRRG4, PRRT1, PRRT1B, PRRT2, PRRT3, PRRT4, PRRX2, PRSS12,
PRSS2, PRSS27, PRSS36, PRSS51, PRSS8, PRTFDC1, PRTG, PRUNE1, PRUNE2, PRXL2B, PRXL2C, PSAP, PSAT1, PSCA, PSD, PSD3, PSD4, PSEN1, PSEN2, PSENEN, PSG7, PSIP1, PSKH1, PSKH2, PSMA1,
PSMA2, PSMA3, PSMA4, PSMA5, PSMA6, PSMA7, PSMA8, PSMB1, PSMB10, PSMB3, PSMB4, PSMB5, PSMB6, PSMB7, PSMB8, PSMB9, PSMC1, PSMC2, PSMC3, PSMC3IP, PSMC4, PSMC5, PSMC6, PSMD1, PSMD10,
PSMD11, PSMD12, PSMD13, PSMD14, PSMD2, PSMD3, PSMD4, PSMD5, PSMD6, PSMD7, PSMD8, PSMD9, PSME1, PSME2, PSME3, PSME3IP1, PSME4, PSMF1, PSMG1, PSMG2, PSMG3, PSMG4, PSORS1C1, PSPC1, PSPH,
PSRC1, PSTK, PSTPIP1, PSTPIP2, PTAFR, PTAR1, PTBP1, PTBP2, PTBP3, PTCD1, PTCD2, PTCD3, PTCH1, PTCH2, PTCHD1, PTCRA, PTDSS1, PTDSS2, PTEN, PTER, PTGER1, PTGER3, PTGER4, PTGES, PTGES2,
PTGES3, PTGES3L, PTGIR, PTGR1, PTGR2, PTGR3, PTGS1, PTH1R, PTH2, PTHLH, PTK2, PTK2B, PTK6, PTK7, PTMA, PTMS, PTOV1, PTP4A1, PTP4A2, PTPA, PTPDC1, PTPMT1, PTPN1, PTPN11, PTPN12,
PTPN13, PTPN18, PTPN2, PTPN21, PTPN22, PTPN23, PTPN4, PTPN6, PTPN7, PTPN9, PTPRA, PTPRC, PTPRCAP, PTPRD, PTPRE, PTPRG, PTPRJ, PTPRK, PTPRM, PTPRN, PTPRN2, PTPRO, PTPRS, PTPRU, PTPRZ1,
PTRH1, PTRH2, PTRHD1, PTS, PTTG1, PTTG1IP, PUDP, PUF60, PUM1, PUM2, PUM3, PURA, PURB, PURG, PUS1, PUS10, PUS3, PUS7, PUS7L, PUSL1, PVRIG, PWP1, PWWP2A, PWWP2B, PWWP3A,
PXDC1, PXK, PXMP2, PXMP4, PXN, PXT1, PXYLP1, PYCARD, PYCR1, PYCR2, PYCR3, PYGB, PYGL, PYGM, PYGO1, PYGO2, PYHIN1, PYM1, PYROXD1, PYROXD2, PYURF, PYY, QARS1, QDPR, QKI,
QNG1, QPCT, QPCTL, QPRT, QRFP, QRICH1, QRICH2, QRSL1, QSER1, QSOX1, QSOX2, QTGAL, QTMAN, QTRT1, QTRT2, R3HCC1, R3HCC1L, R3HDM1, R3HDM2, R3HDM4, R3HDML, RAB10, RAB11A, RAB11B, RAB11FIP1,
RAB11FIP2, RAB11FIP3, RAB11FIP4, RAB11FIP5, RAB12, RAB13, RAB14, RAB17, RAB18, RAB19, RAB1A, RAB1B, RAB20, RAB21, RAB22A, RAB23, RAB24, RAB25, RAB26, RAB27A, RAB28, RAB29, RAB2A, RAB2B, RAB30,
RAB31, RAB32, RAB33A, RAB33B, RAB34, RAB35, RAB36, RAB37, RAB39A, RAB39B, RAB3A, RAB3C, RAB3D, RAB3GAP1, RAB3GAP2, RAB3IL1, RAB3IP, RAB40B, RAB40C, RAB42, RAB43, RAB44, RAB4A, RAB4B, RAB5A,
RAB5B, RAB5C, RAB5IF, RAB6A, RAB7A, RAB7B, RAB8A, RAB8B, RAB9A, RABAC1, RABEP1, RABEP2, RABEPK, RABGAP1, RABGAP1L, RABGEF1, RABGGTA, RABGGTB, RABIF, RABL2A, RABL2B, RABL3, RABL6, RAC1, RAC2,
RAC3, RACGAP1, RACK1, RAD1, RAD17, RAD18, RAD21, RAD23A, RAD23B, RAD50, RAD51, RAD51AP1, RAD51AP2, RAD51B, RAD51C, RAD51D, RAD52, RAD54B, RAD54L, RAD54L2, RAD9A, RAD9B, RADIL, RADX, RAE1,
RAET1G, RAF1, RAG1, RAI1, RAI14, RALA, RALB, RALBP1, RALGAPA1, RALGAPA2, RALGAPB, RALGDS, RALGPS1, RALGPS2, RALY, RAMAC, RAMP1, RAMP2, RAN, RANBP1, RANBP10, RANBP2, RANBP3, RANBP6, RANBP9,
RANGAP1, RANGRF, RAP1A, RAP1B, RAP1GAP, RAP1GAP2, RAP1GDS1, RAP2A, RAP2B, RAP2C, RAPGEF1, RAPGEF2, RAPGEF3, RAPGEF5, RAPGEF6, RAPH1, RARA, RARG, RARRES2, RARS1, RARS2, RASA1, RASA2, RASA3, RASA4,
RASAL1, RASAL2, RASAL3, RASD1, RASD2, RASGEF1B, RASGEF1C, RASGRF1, RASGRF2, RASGRP1, RASGRP2, RASGRP3, RASGRP4, RASIP1, RASL10B, RASL11A, RASL11B, RASL12, RASSF1, RASSF2, RASSF3, RASSF4, RASSF5, RASSF6, RASSF7,
RAVER1, RAVER2, RB1, RB1CC1, RBAK, RBAK-RBAKDN, RBBP4, RBBP5, RBBP6, RBBP7, RBBP8, RBBP9, RBCK1, RBFA, RBFOX2, RBIS, RBKS, RBL1, RBL2, RBM10, RBM11, RBM12, RBM12B, RBM14, RBM15,
RBM15B, RBM17, RBM18, RBM19, RBM20, RBM22, RBM23, RBM25, RBM26, RBM27, RBM28, RBM3, RBM33, RBM34, RBM38, RBM39, RBM4, RBM41, RBM42, RBM43, RBM45, RBM46, RBM47, RBM48, RBM4B,
RBM5, RBM6, RBM7, RBM8A, RBMS1, RBMS3, RBMX, RBMX2, RBMXL1, RBP4, RBP5, RBPJ, RBPMS, RBSN, RBX1, RC3H1, RC3H2, RCAN1, RCAN2, RCAN3, RCBTB1, RCBTB2, RCC1, RCC1L, RCC2,
RCCD1, RCE1, RCHY1, RCL1, RCN1, RCN2, RCN3, RCOR1, RCOR2, RCOR3, RCSD1, RDH10, RDH11, RDH13, RDH14, RDX, REC8, RECK, RECQL, RECQL4, RECQL5, REEP2, REEP3, REEP4, REEP5,
REEP6, REL, RELA, RELB, RELCH, RELL1, RELL2, RELN, RELT, REM1, REM2, REPIN1, REPS1, RER1, RERE, RERG, RERGL, RESF1, RESP18, REST, RETREG1, RETREG2, RETREG3, RETSAT, REV1,
REV3L, REX1BD, REXO1, REXO2, REXO4, REXO5, RFC1, RFC2, RFC3, RFC4, RFC5, RFESD, RFFL, RFK, RFLNA, RFNG, RFPL2, RFT1, RFTN1, RFWD3, RFX1, RFX2, RFX3, RFX4, RFX5,
RFX7, RFX8, RFXANK, RFXAP, RGCC, RGL1, RGL2, RGL3, RGL4, RGMB, RGN, RGP1, RGPD8, RGS1, RGS10, RGS11, RGS12, RGS13, RGS14, RGS16, RGS18, RGS19, RGS2, RGS20, RGS22,
RGS3, RGS4, RGS5, RGS6, RGS7, RGS8, RGS9, RGS9BP, RHBDD1, RHBDD2, RHBDD3, RHBDF1, RHBDF2, RHBDL1, RHBDL3, RHBG, RHCE, RHCG, RHEB, RHEBL1, RHEX, RHNO1, RHOA, RHOB, RHOBTB1,
RHOBTB2, RHOBTB3, RHOC, RHOD, RHOF, RHOG, RHOH, RHOJ, RHOQ, RHOT1, RHOT2, RHPN1, RHPN2, RIBC1, RIBC2, RIC1, RIC3, RIC8A, RIC8B, RICTOR, RIDA, RIF1, RIGI, RILP, RILPL1,
RILPL2, RIMKLB, RIMOC1, RIMS2, RIMS3, RIN1, RIN2, RIN3, RING1, RINL, RINT1, RIOK1, RIOK2, RIOK3, RIOX1, RIOX2, RIPK1, RIPK2, RIPK3, RIPK4, RIPOR1, RIPOR2, RIT1, RITA1, RLF,
RLIG1, RLIM, RMC1, RMDN1, RMDN2, RMDN3, RMI1, RMI2, RMND1, RMND5A, RMND5B, RMP64, RNASE11, RNASE4, RNASE6, RNASE8, RNASEH1, RNASEH2A, RNASEH2B, RNASEH2C, RNASEK, RNASEK-C17orf49, RNASET2, RND1, RND2,
RND3, RNF10, RNF103, RNF11, RNF111, RNF113A, RNF114, RNF115, RNF121, RNF122, RNF123, RNF125, RNF126, RNF128, RNF13, RNF130, RNF135, RNF138, RNF139, RNF14, RNF141, RNF144A, RNF144B, RNF145, RNF146,
RNF149, RNF151, RNF152, RNF166, RNF167, RNF168, RNF169, RNF170, RNF175, RNF181, RNF182, RNF185, RNF186, RNF187, RNF19A, RNF19B, RNF2, RNF20, RNF207, RNF208, RNF212, RNF213, RNF214, RNF215, RNF216,
RNF217, RNF220, RNF224, RNF225, RNF227, RNF24, RNF25, RNF26, RNF31, RNF32, RNF34, RNF38, RNF4, RNF40, RNF41, RNF43, RNF44, RNF5, RNF6, RNF7, RNF8, RNFT1, RNFT2, RNGTT, RNH1,
RNLS, RNMT, RNPC3, RNPEP, RNPEPL1, RNPS1, RO60, ROBO1, ROBO2, ROBO3, ROBO4, ROCK1, ROCK2, ROGDI, ROM1, ROMO1, ROPN1L, ROR1, ROR2, RORA, RORC, RP1, RP2, RP9, RPA1,
RPA2, RPA3, RPAIN, RPAP1, RPAP2, RPAP3, RPE, RPEL1, RPF1, RPF2, RPGR, RPGRIP1, RPGRIP1L, RPH3A, RPH3AL, RPIA, RPL10, RPL10A, RPL11, RPL12, RPL13, RPL13A, RPL14, RPL15, RPL17,
RPL17-C18orf32, RPL18, RPL18A, RPL19, RPL21, RPL22, RPL22L1, RPL23, RPL23A, RPL24, RPL26, RPL26L1, RPL27, RPL27A, RPL28, RPL29, RPL3, RPL30, RPL31, RPL32, RPL34, RPL35, RPL35A, RPL36, RPL36A,
RPL36A-HNRNPH2, RPL36AL, RPL37, RPL37A, RPL38, RPL39, RPL39L, RPL3L, RPL4, RPL41, RPL5, RPL6, RPL7, RPL7A, RPL7L1, RPL8, RPL9, RPLP0, RPLP1, RPLP2, RPN1, RPN2, RPP14, RPP21, RPP25,
RPP25L, RPP30, RPP38, RPP40, RPRD1A, RPRD1B, RPRD2, RPRM, RPRML, RPS10, RPS10-NUDT3, RPS11, RPS12, RPS13, RPS14, RPS15, RPS15A, RPS16, RPS17, RPS18, RPS19, RPS19BP1, RPS2, RPS20, RPS21,
RPS23, RPS24, RPS25, RPS26, RPS27, RPS27A, RPS27L, RPS28, RPS29, RPS3, RPS3A, RPS4X, RPS4Y1, RPS5, RPS6, RPS6KA1, RPS6KA2, RPS6KA3, RPS6KA4, RPS6KA5, RPS6KB1, RPS6KB2, RPS6KC1, RPS6KL1, RPS7,
RPS8, RPS9, RPSA, RPTOR, RPUSD1, RPUSD2, RPUSD4, RRAGA, RRAGB, RRAGC, RRAGD, RRAS, RRAS2, RRBP1, RREB1, RRM1, RRM2, RRM2B, RRN3, RRP1, RRP12, RRP15, RRP1B, RRP36, RRP7A,
RRP8, RRP9, RRS1, RSAD1, RSAD2, RSBN1, RSBN1L, RSF1, RSKR, RSL1D1, RSL24D1, RSPH1, RSPH14, RSPH3, RSPH6A, RSPRY1, RSRC1, RSRC2, RSRP1, RSU1, RTBDN, RTCA, RTCB, RTEL1, RTEL1-TNFRSF6B,
RTF1, RTF2, RTKN, RTKN2, RTL10, RTL5, RTL6, RTL8A, RTL9, RTN2, RTN3, RTN4, RTN4IP1, RTN4R, RTN4RL1, RTN4RL2, RTP3, RTP4, RTRAF, RTTN, RUBCN, RUBCNL, RUFY1, RUFY2, RUFY3,
RUFY4, RUMY1, RUMY2, RUNDC1, RUNDC3A, RUNDC3B, RUNX1, RUNX1T1, RUNX3, RUSC1, RUSC2, RUSF1, RUVBL1, RUVBL2, RWDD1, RWDD2A, RWDD2B, RWDD3, RWDD4, RXRB, RXRG, RXYLT1, RYBP, RYK, RYR3,
S100A1, S100A10, S100A11, S100A13, S100A16, S100A2, S100A5, S100A6, S100B, S100PBP, S100Z, S1PR1, S1PR2, S1PR3, S1PR4, S1PR5, SAA4, SAAL1, SAC3D1, SACK1A, SACK1D, SACK1E, SACK1F, SACK1G, SACK1H,
SACM1L, SACS, SAE1, SAFB, SAFB2, SAG, SALL1, SALL2, SAMD10, SAMD11, SAMD12, SAMD13, SAMD14, SAMD15, SAMD3, SAMD4A, SAMD4B, SAMD5, SAMD8, SAMD9, SAMD9L, SAMM50, SAMSN1, SAMTOR, SANBR,
SAP130, SAP18, SAP25, SAP30, SAP30BP, SAP30L, SAPCD2, SAR1A, SAR1B, SARAF, SARDH, SARM1, SARNP, SARS1, SARS2, SART1, SART3, SASH3, SASS6, SAT1, SAT2, SATB1, SATB2, SATL1, SAV1,
SAXO1, SAXO2, SAXO4, SAXO6, SAYSD1, SBDS, SBF1, SBF2, SBNO1, SBNO2, SBSN, SBSPON, SC5D, SCAF1, SCAF11, SCAF4, SCAF8, SCAI, SCAMP1, SCAMP2, SCAMP3, SCAMP4, SCAMP5, SCAND1, SCAND3,
SCAP, SCAPER, SCARA3, SCARA5, SCARB1, SCARB2, SCARF1, SCCPDH, SCD, SCD5, SCFD1, SCFD2, SCG2, SCG3, SCG5, SCGB2B2, SCGB3A1, SCGN, SCIMP, SCLT1, SCLY, SCMH1, SCML2, SCML4, SCN1B,
SCN2A, SCN3A, SCN4A, SCN4B, SCN5A, SCN8A, SCN9A, SCNM1, SCNN1A, SCNN1G, SCO1, SCO2, SCOC, SCP2, SCPEP1, SCRIB, SCRN1, SCRN2, SCRN3, SCRT1, SCRT2, SCUBE1, SCX, SCYL1, SCYL2,
SCYL3, SDAD1, SDC1, SDC3, SDC4, SDCBP, SDCBP2, SDCCAG8, SDE2, SDF2, SDF2L1, SDF4, SDHA, SDHAF1, SDHAF2, SDHAF3, SDHAF4, SDHB, SDHC, SDHD, SDK1, SDK2, SDR16C5, SDR39U1, SDR42E1,
SDSL, SEC11A, SEC11C, SEC13, SEC14L1, SEC14L2, SEC14L5, SEC16A, SEC16B, SEC22A, SEC22B, SEC22C, SEC23A, SEC23B, SEC23IP, SEC24A, SEC24B, SEC24C, SEC24D, SEC31A, SEC61A1, SEC61A2, SEC61B, SEC61G, SEC62,
SEC63, SECISBP2, SECISBP2L, SECTM1, SEH1L, SEL1L, SEL1L2, SEL1L3, SELENBP1, SELENOF, SELENOH, SELENOI, SELENOK, SELENOM, SELENON, SELENOO, SELENOP, SELENOS, SELENOV, SELENOW, SELL, SELPLG, SEM1, SEMA3B, SEMA3C,
SEMA3D, SEMA3F, SEMA3G, SEMA4A, SEMA4B, SEMA4C, SEMA4D, SEMA4F, SEMA4G, SEMA5B, SEMA6A, SEMA6B, SEMA6C, SEMA7A, SENP1, SENP2, SENP3, SENP3-EIF4A1, SENP5, SENP6, SENP7, SENP8, SEPHS1, SEPHS2, SEPSECS,
SEPTIN1, SEPTIN10, SEPTIN11, SEPTIN12, SEPTIN2, SEPTIN5, SEPTIN6, SEPTIN7, SEPTIN8, SEPTIN9, SERAC1, SERBP1, SERF2, SERGEF, SERHL2, SERINC1, SERINC3, SERINC4, SERINC5, SERP1, SERPINA1, SERPINA10, SERPINA11, SERPINA12, SERPINA3,
SERPINA7, SERPINA9, SERPINB1, SERPINB2, SERPINB5, SERPINB6, SERPINB8, SERPINB9, SERPINE1, SERPINE2, SERPINF1, SERPINF2, SERPING1, SERPINH1, SERPINI1, SERTAD1, SERTAD2, SERTAD3, SESN1, SESN2, SESN3, SESTD1, SET, SETBP1, SETD1A,
SETD1B, SETD2, SETD3, SETD4, SETD5, SETD6, SETD7, SETD9, SETDB1, SETDB2, SETMAR, SETX, SEZ6, SEZ6L2, SF1, SF3A1, SF3A2, SF3A3, SF3B1, SF3B2, SF3B3, SF3B4, SF3B5, SF3B6, SFI1,
SFMBT1, SFMBT2, SFN, SFPQ, SFR1, SFRP2, SFSWAP, SFT2D1, SFT2D2, SFT2D3, SFTA2, SFTPA1, SFTPA2, SFXN1, SFXN2, SFXN3, SFXN4, SFXN5, SGCB, SGCE, SGF29, SGK1, SGK2, SGK3, SGMS1,
SGMS2, SGO1, SGO2, SGPL1, SGPP1, SGPP2, SGSH, SGSM1, SGSM2, SGSM3, SGTA, SH2B1, SH2B2, SH2B3, SH2D2A, SH2D3A, SH2D3C, SH2D4A, SH2D4B, SH2D5, SH2D6, SH2D7, SH3BGR, SH3BGRL, SH3BGRL3,
SH3BP1, SH3BP2, SH3BP4, SH3BP5, SH3BP5L, SH3D19, SH3GL1, SH3GL2, SH3GLB1, SH3GLB2, SH3KBP1, SH3PXD2A, SH3PXD2B, SH3RF1, SH3RF2, SH3RF3, SH3TC1, SH3YL1, SHANK2, SHANK3, SHARPIN, SHB, SHBG, SHC1, SHC2,
SHC4, SHCBP1, SHE, SHF, SHFL, SHH, SHISA2, SHISA3, SHISA5, SHISA8, SHISAL2A, SHKBP1, SHLD1, SHLD2, SHLD3, SHMT1, SHMT2, SHOC1, SHOC2, SHOX2, SHPK, SHPRH, SHQ1, SHROOM1, SIAE,
SIAH1, SIAH2, SIDT1, SIDT2, SIGIRR, SIGLEC10, SIGLEC12, SIGLEC15, SIGLEC6, SIGMAR1, SIK2, SIK3, SIKE1, SIL1, SIM2, SIMC1, SIN3A, SIN3B, SINHCAF, SIPA1, SIPA1L1, SIPA1L3, SIRAL1, SIRAL2, SIRPA,
SIRPB1, SIRT1, SIRT2, SIRT3, SIRT4, SIRT5, SIRT6, SIRT7, SIT1, SIVA1, SIX1, SIX4, SIX5, SKA1, SKA2, SKA3, SKAP1, SKAP2, SKI, SKIC2, SKIC3, SKIC8, SKIDA1, SKIL, SKP1,
SKP2, SLA, SLA2, SLAIN1, SLAIN2, SLAMF1, SLAMF6, SLAMF8, SLBP, SLC10A2, SLC10A3, SLC10A6, SLC10A7, SLC11A2, SLC12A1, SLC12A2, SLC12A4, SLC12A5, SLC12A6, SLC12A8, SLC12A9, SLC13A3, SLC13A5, SLC14A1, SLC14A2,
SLC15A3, SLC15A4, SLC16A1, SLC16A10, SLC16A11, SLC16A13, SLC16A14, SLC16A3, SLC16A5, SLC16A6, SLC16A7, SLC17A1, SLC17A2, SLC17A3, SLC17A5, SLC17A6, SLC17A7, SLC17A9, SLC18B1, SLC19A1, SLC19A2, SLC1A1, SLC1A4, SLC1A5, SLC20A1,
SLC20A2, SLC22A10, SLC22A11, SLC22A12, SLC22A15, SLC22A2, SLC22A23, SLC22A31, SLC22A4, SLC22A5, SLC22A7, SLC22A8, SLC22A9, SLC23A1, SLC23A2, SLC24A1, SLC24A4, SLC24A5, SLC25A1, SLC25A10, SLC25A11, SLC25A12, SLC25A13, SLC25A14, SLC25A15
